Gene set: Abnormal Active Avoidance Behavior MP:0002798
Species: Mus musculus
Database: Enrichr library MGI Mammalian Phenotype Level 4 2024
Set type: genes associated with a phenotype
Resource: http://www.informatics.jax.org/

Genes (10):
App, Cnr1, Mapk3, Ntan1, Pak5, Plat, Rasgrf1, Slc6a4, Tacr3, Th
